Organism: Homo sapiens
Source: miEAA, GO Annotations indirect mature

microRNAs (598):
hsa-let-7a-5p hsa-let-7b-5p hsa-let-7c-5p hsa-let-7d-5p hsa-let-7e-5p hsa-let-7f-5p hsa-let-7g-5p hsa-let-7i-5p hsa-miR-1-3p hsa-miR-100-3p hsa-miR-101-3p hsa-miR-103a-3p hsa-miR-106a-3p hsa-miR-106a-5p hsa-miR-106b-5p hsa-miR-107 hsa-miR-10b-3p hsa-miR-1178-3p hsa-miR-1184 hsa-miR-1193 hsa-miR-1207-5p hsa-miR-122-5p hsa-miR-1226-5p hsa-miR-1237-3p hsa-miR-124-3p
hsa-miR-1245a hsa-miR-1248 hsa-miR-1249-5p hsa-miR-1251-5p hsa-miR-1255a hsa-miR-1255b-5p hsa-miR-125a-3p hsa-miR-125b-5p hsa-miR-126-5p hsa-miR-1263 hsa-miR-1275 hsa-miR-1286 hsa-miR-129-5p hsa-miR-1295a hsa-miR-1298-3p hsa-miR-1301-5p hsa-miR-1304-3p hsa-miR-1306-5p hsa-miR-130a-3p hsa-miR-130b-3p hsa-miR-132-3p hsa-miR-1321 hsa-miR-1324 hsa-miR-1343-3p hsa-miR-1343-5p
hsa-miR-137-3p hsa-miR-138-5p hsa-miR-143-5p hsa-miR-144-3p hsa-miR-145-3p hsa-miR-1468-3p hsa-miR-146b-5p hsa-miR-148a-3p hsa-miR-148b-3p hsa-miR-149-3p hsa-miR-149-5p hsa-miR-150-5p hsa-miR-151a-5p hsa-miR-152-3p hsa-miR-154-5p hsa-miR-155-5p hsa-miR-15a-5p hsa-miR-15b-5p hsa-miR-16-2-3p hsa-miR-16-5p hsa-miR-17-5p hsa-miR-181b-2-3p hsa-miR-181b-3p hsa-miR-1825 hsa-miR-1827
hsa-miR-184 hsa-miR-185-5p hsa-miR-186-3p hsa-miR-186-5p hsa-miR-187-5p hsa-miR-18a-3p hsa-miR-18a-5p hsa-miR-1910-3p hsa-miR-1911-5p hsa-miR-192-3p hsa-miR-192-5p hsa-miR-193b-3p hsa-miR-194-5p hsa-miR-195-3p hsa-miR-195-5p hsa-miR-197-3p hsa-miR-1976 hsa-miR-19a-3p hsa-miR-19b-3p hsa-miR-200a-3p hsa-miR-203b-3p hsa-miR-204-3p hsa-miR-204-5p hsa-miR-20a-5p hsa-miR-20b-5p
hsa-miR-21-5p hsa-miR-211-5p hsa-miR-2115-5p hsa-miR-212-3p hsa-miR-212-5p hsa-miR-214-3p hsa-miR-214-5p hsa-miR-215-5p hsa-miR-218-5p hsa-miR-219a-2-3p hsa-miR-219b-3p hsa-miR-221-3p hsa-miR-222-3p hsa-miR-223-5p hsa-miR-2277-3p hsa-miR-23a-5p hsa-miR-23b-5p hsa-miR-24-3p hsa-miR-2467-3p hsa-miR-25-3p hsa-miR-2682-5p hsa-miR-26a-5p hsa-miR-26b-5p hsa-miR-296-3p hsa-miR-29a-3p
hsa-miR-29c-3p hsa-miR-300 hsa-miR-301a-3p hsa-miR-301b-3p hsa-miR-302a-3p hsa-miR-302b-3p hsa-miR-302c-3p hsa-miR-302c-5p hsa-miR-302d-3p hsa-miR-302e hsa-miR-302f hsa-miR-30a-5p hsa-miR-30c-5p hsa-miR-30d-5p hsa-miR-31-3p hsa-miR-31-5p hsa-miR-3120-3p hsa-miR-3121-3p hsa-miR-3133 hsa-miR-3135b hsa-miR-3144-5p hsa-miR-3150a-3p hsa-miR-3155a hsa-miR-3155b hsa-miR-3166
hsa-miR-3175 hsa-miR-3180-5p hsa-miR-3192-5p hsa-miR-3197 hsa-miR-320a-3p hsa-miR-320c hsa-miR-323a-3p hsa-miR-324-5p hsa-miR-325 hsa-miR-326 hsa-miR-328-3p hsa-miR-329-3p hsa-miR-330-3p hsa-miR-335-5p hsa-miR-33a-3p hsa-miR-33a-5p hsa-miR-33b-5p hsa-miR-34a-5p hsa-miR-34b-5p hsa-miR-34c-3p hsa-miR-3606-3p hsa-miR-3613-3p hsa-miR-3616-3p hsa-miR-3619-3p hsa-miR-3619-5p
hsa-miR-362-3p hsa-miR-3620-3p hsa-miR-3649 hsa-miR-3652 hsa-miR-3660 hsa-miR-3663-5p hsa-miR-3664-5p hsa-miR-3666 hsa-miR-3672 hsa-miR-3678-3p hsa-miR-3680-3p hsa-miR-3690 hsa-miR-3691-3p hsa-miR-3692-5p hsa-miR-372-3p hsa-miR-373-3p hsa-miR-374a-5p hsa-miR-374b-3p hsa-miR-376a-3p hsa-miR-376a-5p hsa-miR-377-5p hsa-miR-378a-3p hsa-miR-378a-5p hsa-miR-381-3p hsa-miR-382-3p
hsa-miR-382-5p hsa-miR-383-3p hsa-miR-3908 hsa-miR-3910 hsa-miR-3918 hsa-miR-3919 hsa-miR-3921 hsa-miR-3928-3p hsa-miR-3934-5p hsa-miR-3940-5p hsa-miR-3941 hsa-miR-3942-5p hsa-miR-410-3p hsa-miR-411-5p hsa-miR-412-3p hsa-miR-421 hsa-miR-423-3p hsa-miR-424-5p hsa-miR-425-5p hsa-miR-4252 hsa-miR-4256 hsa-miR-4263 hsa-miR-4266 hsa-miR-4270 hsa-miR-4279
hsa-miR-4282 hsa-miR-4284 hsa-miR-4294 hsa-miR-4295 hsa-miR-4306 hsa-miR-4308 hsa-miR-4312 hsa-miR-4314 hsa-miR-4328 hsa-miR-4420 hsa-miR-4430 hsa-miR-4436b-3p hsa-miR-4438 hsa-miR-4441 hsa-miR-4466 hsa-miR-4485-5p hsa-miR-4495 hsa-miR-449c-5p hsa-miR-4507 hsa-miR-4509 hsa-miR-4510 hsa-miR-4514 hsa-miR-4522 hsa-miR-4524a-3p hsa-miR-4524b-3p
hsa-miR-4525 hsa-miR-4526 hsa-miR-4528 hsa-miR-454-3p hsa-miR-455-3p hsa-miR-4632-5p hsa-miR-4634 hsa-miR-4635 hsa-miR-4639-3p hsa-miR-4643 hsa-miR-4644 hsa-miR-4645-5p hsa-miR-4646-5p hsa-miR-4653-5p hsa-miR-4659a-3p hsa-miR-4659b-3p hsa-miR-466 hsa-miR-4665-5p hsa-miR-4666a-5p hsa-miR-4667-5p hsa-miR-4668-3p hsa-miR-4673 hsa-miR-4680-5p hsa-miR-4682 hsa-miR-4684-5p
hsa-miR-4686 hsa-miR-4690-3p hsa-miR-4690-5p hsa-miR-4692 hsa-miR-4695-5p hsa-miR-4698 hsa-miR-4699-3p hsa-miR-4700-5p hsa-miR-4703-5p hsa-miR-4705 hsa-miR-4714-5p hsa-miR-4715-3p hsa-miR-4716-3p hsa-miR-4717-5p hsa-miR-4719 hsa-miR-4721 hsa-miR-4722-3p hsa-miR-4722-5p hsa-miR-4723-5p hsa-miR-4727-5p hsa-miR-4728-5p hsa-miR-4731-5p hsa-miR-4739 hsa-miR-4740-3p hsa-miR-4744
hsa-miR-4746-3p hsa-miR-4755-5p hsa-miR-4756-3p hsa-miR-4756-5p hsa-miR-4757-5p hsa-miR-4763-3p hsa-miR-4766-3p hsa-miR-4768-3p hsa-miR-4769-3p hsa-miR-4776-5p hsa-miR-4777-3p hsa-miR-4779 hsa-miR-4785 hsa-miR-4789-5p hsa-miR-4795-3p hsa-miR-4799-5p hsa-miR-4803 hsa-miR-484 hsa-miR-485-3p hsa-miR-491-3p hsa-miR-495-3p hsa-miR-497-5p hsa-miR-498-5p hsa-miR-5002-5p hsa-miR-5003-3p
hsa-miR-5006-3p hsa-miR-5007-3p hsa-miR-5008-3p hsa-miR-5010-5p hsa-miR-503-5p hsa-miR-504-3p hsa-miR-504-5p hsa-miR-505-3p hsa-miR-505-5p hsa-miR-506-5p hsa-miR-5089-5p hsa-miR-5094 hsa-miR-510-3p hsa-miR-512-3p hsa-miR-513a-3p hsa-miR-513b-3p hsa-miR-513b-5p hsa-miR-513c-3p hsa-miR-516a-3p hsa-miR-516b-3p hsa-miR-517-5p hsa-miR-5187-5p hsa-miR-5193 hsa-miR-519a-3p hsa-miR-519b-3p
hsa-miR-519c-3p hsa-miR-519d-3p hsa-miR-520a-3p hsa-miR-520a-5p hsa-miR-520b-3p hsa-miR-520c-3p hsa-miR-520d-3p hsa-miR-520d-5p hsa-miR-520e-3p hsa-miR-524-5p hsa-miR-525-5p hsa-miR-526b-3p hsa-miR-539-3p hsa-miR-541-3p hsa-miR-542-5p hsa-miR-545-3p hsa-miR-548a-5p hsa-miR-548ab hsa-miR-548ad-5p hsa-miR-548ae-5p hsa-miR-548aj-5p hsa-miR-548ak hsa-miR-548am-5p hsa-miR-548an hsa-miR-548ap-5p
hsa-miR-548aq-5p hsa-miR-548ar-5p hsa-miR-548as-5p hsa-miR-548at-5p hsa-miR-548au-5p hsa-miR-548av-5p hsa-miR-548aw hsa-miR-548ay-5p hsa-miR-548az-5p hsa-miR-548b-5p hsa-miR-548bb-5p hsa-miR-548c-3p hsa-miR-548c-5p hsa-miR-548d-5p hsa-miR-548e-5p hsa-miR-548f-5p hsa-miR-548g-5p hsa-miR-548h-5p hsa-miR-548i hsa-miR-548j-5p hsa-miR-548k hsa-miR-548l hsa-miR-548n hsa-miR-548o-5p hsa-miR-548p
hsa-miR-548t-5p hsa-miR-548v hsa-miR-548w hsa-miR-548x-5p hsa-miR-548y hsa-miR-551b-5p hsa-miR-5571-5p hsa-miR-5582-5p hsa-miR-5589-5p hsa-miR-559 hsa-miR-5685 hsa-miR-5688 hsa-miR-5689 hsa-miR-5692a hsa-miR-5698 hsa-miR-5701 hsa-miR-576-5p hsa-miR-578 hsa-miR-581 hsa-miR-582-5p hsa-miR-583 hsa-miR-586 hsa-miR-590-5p hsa-miR-602 hsa-miR-603
hsa-miR-605-3p hsa-miR-6071 hsa-miR-6074 hsa-miR-6077 hsa-miR-6079 hsa-miR-6125 hsa-miR-6127 hsa-miR-6129 hsa-miR-6130 hsa-miR-6131 hsa-miR-6132 hsa-miR-6133 hsa-miR-615-3p hsa-miR-6165 hsa-miR-619-5p hsa-miR-623 hsa-miR-624-3p hsa-miR-625-5p hsa-miR-627-5p hsa-miR-628-3p hsa-miR-640 hsa-miR-646 hsa-miR-6502-5p hsa-miR-6504-3p hsa-miR-6506-5p
hsa-miR-6507-5p hsa-miR-6510-5p hsa-miR-6511a-3p hsa-miR-6511a-5p hsa-miR-6511b-3p hsa-miR-6511b-5p hsa-miR-6513-3p hsa-miR-6514-3p hsa-miR-652-3p hsa-miR-654-5p hsa-miR-658 hsa-miR-660-3p hsa-miR-671-5p hsa-miR-6719-3p hsa-miR-6727-3p hsa-miR-6730-3p hsa-miR-6731-5p hsa-miR-6734-5p hsa-miR-6735-5p hsa-miR-6737-3p hsa-miR-6742-3p hsa-miR-6744-3p hsa-miR-6747-3p hsa-miR-675-5p hsa-miR-6750-5p
hsa-miR-6751-5p hsa-miR-6752-3p hsa-miR-6754-3p hsa-miR-6754-5p hsa-miR-6755-3p hsa-miR-6758-5p hsa-miR-6763-5p hsa-miR-6765-5p hsa-miR-6769a-5p hsa-miR-6769b-5p hsa-miR-6777-3p hsa-miR-6777-5p hsa-miR-6778-3p hsa-miR-6781-5p hsa-miR-6782-3p hsa-miR-6783-3p hsa-miR-6785-5p hsa-miR-6790-3p hsa-miR-6791-3p hsa-miR-6792-5p hsa-miR-6793-3p hsa-miR-6793-5p hsa-miR-6794-3p hsa-miR-6794-5p hsa-miR-6795-5p
hsa-miR-6797-5p hsa-miR-6800-5p hsa-miR-6803-5p hsa-miR-6804-5p hsa-miR-6807-5p hsa-miR-6808-5p hsa-miR-6811-3p hsa-miR-6811-5p hsa-miR-6817-5p hsa-miR-6820-5p hsa-miR-6821-3p hsa-miR-6822-3p hsa-miR-6822-5p hsa-miR-6825-5p hsa-miR-6827-5p hsa-miR-6828-3p hsa-miR-6828-5p hsa-miR-6829-3p hsa-miR-6832-3p hsa-miR-6834-3p hsa-miR-6834-5p hsa-miR-6836-5p hsa-miR-6837-3p hsa-miR-6838-5p hsa-miR-6841-3p
hsa-miR-6843-3p hsa-miR-6847-3p hsa-miR-6848-3p hsa-miR-6852-5p hsa-miR-6856-3p hsa-miR-6856-5p hsa-miR-6864-3p hsa-miR-6866-5p hsa-miR-6868-3p hsa-miR-6870-5p hsa-miR-6873-5p hsa-miR-6875-3p hsa-miR-6878-3p hsa-miR-6878-5p hsa-miR-6879-5p hsa-miR-6883-5p hsa-miR-6887-3p hsa-miR-6887-5p hsa-miR-6889-3p hsa-miR-6889-5p hsa-miR-6890-3p hsa-miR-6893-5p hsa-miR-6895-5p hsa-miR-7-1-3p hsa-miR-7-2-3p
hsa-miR-7106-3p hsa-miR-7109-5p hsa-miR-7111-5p hsa-miR-7113-3p hsa-miR-7151-3p hsa-miR-7157-3p hsa-miR-7158-3p hsa-miR-7162-5p hsa-miR-744-5p hsa-miR-761 hsa-miR-764 hsa-miR-767-3p hsa-miR-769-3p hsa-miR-7843-5p hsa-miR-7977 hsa-miR-802 hsa-miR-8054 hsa-miR-8055 hsa-miR-8063 hsa-miR-8064 hsa-miR-8069 hsa-miR-8075 hsa-miR-8079 hsa-miR-8081 hsa-miR-8085
hsa-miR-8089 hsa-miR-8485 hsa-miR-873-5p hsa-miR-877-3p hsa-miR-877-5p hsa-miR-892b hsa-miR-892c-5p hsa-miR-9-5p hsa-miR-92a-1-5p hsa-miR-92a-2-5p hsa-miR-92a-3p hsa-miR-92b-5p hsa-miR-93-3p hsa-miR-93-5p hsa-miR-937-5p hsa-miR-939-3p hsa-miR-939-5p hsa-miR-940 hsa-miR-942-5p hsa-miR-944 hsa-miR-95-5p hsa-miR-98-5p hsa-miR-99a-5p

microRNA set: RISC-loading complex (GO:0070578)
